# osteochondrosis

Organism: Homo sapiens
Source: Rat Genome Database disease ontology annotations
Evidence codes: IAGP association of genotype and phenotype

An ischemic bone disease that results in necrosis followed by regrowth in children and teens located in bone.

Genes annotated directly (2):
- DMD (dystrophin): IAGP from ClinVar PMID:16770791
- GATM (glycine amidinotransferase): IAGP from ClinVar PMID:25741868

Further genes annotated to more specific terms (9):
NFIX NEK9 GNAS MYT1L COL2A1 TMEM208 ACAN CLEC3B CUL4B

Identifier: DOID:8125
Synonyms: apophysitis; epiphyseal necrosis; epiphysitis; juvenile osteochondrosis; Koehler's Disease; Koehler disease
Parent terms: is a ischemic bone disease
Child terms with annotated genes: Legg-Calve-Perthes disease (5); Osteochondritis (1); Spinal Osteochondrosis (3)
